Organism: Macaca mulatta
Source: Gene Ontology annotations
Aspect: molecular function
Evidence codes: IBA biological aspect of ancestor; IEA electronic annotation

Genes annotated directly (4):
- LAPTM5 (lysosomal protein transmembrane 5): enables, IEA; IBA
- INHA (inhibin subunit alpha): contributes to, IEA
- INHBA (inhibin subunit beta A): contributes to, IEA
- SUFU (SUFU negative regulator of hedgehog signaling): enables, IEA; IBA

Genes annotated directly: enables, IEA (42):
BRAP, CD46, CDKN1A, CER1, CLU, CTNND1, DBN1, FLNA, FSTL4, GABARAP, GREM1, GREM2, HSPA5, INSIG1, INSIG2, LRRC15, MDFI, MGRN1, NCK1, PDCD5, PLIN1, PMEPA1, SAG, SEC14L1, SESN2,
SFN, SMAD6, SMO, SNCA, SPI1, SQSTM1, SRI, TARBP2, TMC8, TTC36, UPF3A, YWHAB, YWHAE, YWHAG, YWHAZ, ZNFX1, ZNRD2

Genes annotated directly: enables, IBA (11):
TMSB10 TMSB4X STK11IP FRMD1 PXN GADD45A LOC106995404 GADD45G FRMD6 TMSB15A GADD45B

Genes annotated directly: enables, IBA; IEA (4):
- DZIP1 (DAZ interacting zinc finger protein 1)
- NFKBIA (NFKB inhibitor alpha)
- NFKBIE (NFKB inhibitor epsilon)
- VOPP1 (VOPP1 WW domain binding protein)

GO term: protein sequestering activity
Binding to a protein to prevent it from interacting with other partners or to inhibit its localization to the area of the cell or complex where it is active.
Identifier: GO:0140311
Parent terms: is a molecular sequestering activity
